Organism: Canis lupus familiaris
Source: Gene Ontology annotations
Aspect: biological process
Evidence codes: IBA biological aspect of ancestor; IEA electronic annotation

Genes annotated directly (2):
- FASTKD5 (FAST kinase domains 5): involved in, IEA
- FASTK (Fas activated serine/threonine kinase): involved in, IEA

Genes annotated directly: involved in, IBA; IEA (4):
FASTKD1, FASTKD2, FASTKD3, FASTKD4

Further genes annotated to more specific terms (16):
ELAC2 HSD17B10 MTO1 TRMT10C ANGEL2 CDK5RAP1 TRNT1 TRMT5 TRUB2 SUPV3L1 PRORP PNPT1 MTPAP LRPPRC RPUSD4 GTPBP3

GO term: mitochondrial RNA processing
The conversion of a primary RNA molecule transcribed from a mitochondrial genome into one or more mature RNA molecules; occurs in the mitochondrion.
Identifier: GO:0000963
Parent terms: is a RNA processing; is a mitochondrial gene expression; part of mitochondrial RNA metabolic process
Child terms with annotated genes: mitochondrial RNA 5'-end processing (4); mitochondrial RNA 3'-end processing (8); mitochondrial mRNA processing (2); mitochondrial tRNA processing (11); mitochondrial mRNA polyadenylation (3)
